Organism: Mus musculus
Source: Alliance of Genome Resources disease annotations
Evidence codes: IEA electronic annotation; TAS traceable author statement

Associated genes (1):
- Hmx1 (H6 homeobox 1): implicated, TAS (Hmx1<mpe>) PMID:19379485; TAS (Hmx1<dmbo>) PMID:19379485 | implicated via orthology, IEA based on HMX1 (Hsa)

Disease: oculoauricular syndrome
A syndrome characterized by microcornea, microphthalmia, anterior-segment dysgenesis, cataract, coloboma of various parts of the eye, abnormalities of the retinal pigment epithelium, and rod-cone dystrophy and a particular cleft ear lobule.
Identifier: DOID:0060482
Synonyms: HMX1-RELATED CONDITION; microphthalmia, microcornea, anterior segment dysgenesis, cataract, ocular coloboma, retinal pigment epithelium abnormalities, rod-cone dystrophy, and anomalies of the external ear; OCACS; SCHORDERET-MUNIER-FRANCESCHETTI SYNDROME
Parent terms: is a syndrome; is a Eye Abnormalities
